PRKAA2
Homo sapiens, Harmonizome dataset Pathway Commons Protein-Protein Interactions

protein kinase, AMP-activated, alpha 2 catalytic subunit. The protein encoded by this gene is a catalytic subunit of the AMP-activated protein kinase (AMPK). AMPK is a heterotrimer consisting of an alpha catalytic subunit, and non-catalytic beta and gamma subunits. AMPK is an important energy-sensing enzyme that monitors cellular energy status. In response to cellular metabolic stresses, AMPK is activated, and thus phosphorylates and inactivates acetyl-CoA carboxylase (ACC) and beta-hydroxy beta-methylglutaryl-CoA reductase (HMGCR), key enzymes involved in regulating de novo biosynthesis of fatty acid and cholesterol. Studies of the mouse counterpart suggest that this catalytic subunit may control whole-body insulin sensitivity and is necessary for maintaining myocardial energy homeostasis during ischemia. [provided by RefSeq, Jul 2008] (NCBI Entrez Gene Database, 5563)

Link: http://www.ncbi.nlm.nih.gov/gene/5563
Set type: interacting protein
Association: protein-protein associations from low-throughput or high-throughput protein-protein interaction data
Measurement: association by data aggregation

Genes (584):
ATP5F1A, GYG1, ESYT2, TNK2, MAP3K7, ULK2, PRPF8, RPL12, ACOT8, DNAJC13, EIF3I, PSMD1, SNRNP200, PPM1F, STIM2, RPS6, RPL31, UBE2I, NEK11, RPL7A, SNRPB2, ANXA1, MAP1B, HNRNPM, PRKCD,
PPP2R2D, MAP1LC3A, DARS1, PPM1E, PRKDC, STRADB, ECPAS, JUP, CASP14, PDPK1, STK10, MAP2K2, HSP90AB1, GNL3, JAK1, RPS3A, KRT5, AHNAK, EXOSC10, RPSA, DST, EZR, YBEY, PSMC4, LMNA,
NOP2, RPS12, RARS1, PSMC5, CALR, PSMC3, MRE11, HNRNPK, GCN1, CALCOCO2, YWHAE, GYS1, KRT15, PPP5C, STK3, IDS, PPARGC1A, HNRNPUL1, RPL23, WDR26, KTN1, PBXIP1, PSMC1, ANXA2, SSBP3,
TMED9, MAP3K11, DSG1, RPL7, PA2G4, TUBB, HTATSF1, EPM2A, AIMP2, NPM1, UPF1, RPL10A, LYZ, COPA, TP73, MSH6, IGF2BP3, HNRNPU, MYBBP1A, DSC1, KRT7, SH3PXD2A, SMC1A, SRP9, TARS1,
EPPK1, CDK3, FLII, RPLP0, AGL, ATP2A2, YWHAH, PSMD2, KRT77, RPS20, KRT17, XRCC6, RPL24, XPOT, RPL5, SRPK1, CAD, HSPA8, ZNF326, PFKFB2, PLK4, CSNK2A1, FER, TRIP6, RPS2,
MAPK8, RPS5, CSE1L, CHLSN, SNRPD3, TUBA1C, KRT2, RPS6KA1, IQGAP2, NSUN2, KRT9, RPS9, DHX9, CAB39, TMOD1, PUF60, RPL35A, UBC, TSC1, GSK3A, RPS21, HAS2, SMARCA4, TCP1, IGF2BP1,
RUVBL1, SACK1H, HSPA5, TNIK, KRT8, RPL10, H4C6, YWHAQ, AP2M1, XPO1, RPL19, YWHAZ, NUAK1, ILF3, RUVBL2, SFPQ, HNF4A, DYNC1LI1, HNRNPDL, PSMD11, DYNC1LI2, ULK1, LIMA1, SYK, BAIAP2L1,
CEP170B, STK33, ABCD3, CCT3, RPL14, CSNK1D, RPL37A, CCT4, YWHAG, GOLGA2, MET, RPL6, COL8A1, DLST, RPS28, FLNC, CDC27, GFPT1, KRT6A, QARS, ALDH3A2, XRN2, NQO2, AAK1, CCNT1,
FAM120A, CCT2, OBSL1, PPIA, EEF1D, PRDX1, PSMA7, FNIP1, TGM3, STK11, KRT13, EPRS1, DDB1, MDN1, TSC2, STRAP, KLB, RPL30, NIP7, PHB1, HMGB1, PARS2, GSN, NEK9, RPS27,
SF3B2, PRKCSH, BAIAP2, EIF3G, PFAS, PSMD4, HBS1L, RPS24, C19orf47, BCAP31, PRKACA, PSMA2, KRT80, LARP1, SYNCRIP, DDR1, MTA2, RPS8, SMC2, FLCN, PAK2, HSP90B1, HDAC6, PSMC2, EIF3L,
HNRNPA2B1, MAPK3, RPL22, GAPDH, NONO, KRT10, CREB1, KRT14, TBC1D1, KRT16, DLAT, EEF1G, RPL11, BMP2K, RPN2, EIF3C, MAPK9, PRPF4, SERBP1, SRP14, RPS6KA4, CAMK2D, RPL18, PRMT1, MATR3,
TUBB3, STAU1, MTREX, PABPC4, RPTOR, PLEC, HNRNPAB, HNRNPA1, CAVIN1, PTK2B, VCP, PSMD3, EEF2K, UBA52, SERPINB12, CDC5L, NUCLEOLIN, PLK1, RAD50, KRT4, CLTC, COPB1, CAMK1D, SQSTM1, PSMD13,
SNRPE, TUBA4A, RB1CC1, SIK2, SMC4, RPL13, RPL27, AMOT, HSPA9, MYOZ1, PSMB1, PIM1, DDX20, PRKAB1, MARK1, SNRPA1, AIMP1, DYNC1H1, SNW1, DBN1, MAP3K5, CDC37, KIFC3, LAMB2, EIF3B,
RPS25, DDX5, CLNS1A, WWP1, MAPK14, EWSR1, HACD3, GAK, RACK1, PGK1, PRKAG2, GSK3B, FKBP4, HSPD1, FASN, SPTAN1, NSF, EIF3D, HSPB1, KRT6B, EIF3E, KIF11, CKAP4, RPS7, KRT78,
RRBP1, RANBP2, DSP, ELAVL1, EEF2, ACTL6A, GMPS, RPS6KA6, CCT7, PIGK, SIK3, RPS16, IQGAP1, RPL4, AP2A1, GRWD1, KRT1, AASDHPPT, FLNA, YES1, CAMKK2, ULK3, GTF2I, WDR6, IPO9,
RBBP7, PSMA6, EIF3H, HSPA1B, POLR1C, RPS26, SF3B3, ILF2, EIF4G1, ACACA, RPS15A, RPL17, TBK1, MYL6, TTN, IARS1, MLF2, HSD17B4, PPP1R12C, TMED10, KRT73, HRNR, IPO7, PRPF6, TRIM28,
PTBP1, RPS11, HNRNPC, RBMX, EFTUD2, DDX21, PYCR3, TP63, TP53BP1, RPL23A, TP53, EIF3A, EGFR, HSPA4, PPM1A, CAMK2A, ARG1, HNRNPH1, RPL27A, GPRC5A, CBR1, EEA1, MARS1, SNRNP40, MELK,
SGPL1, RPL3, ARFGEF2, ATG13, PKN2, EIF3F, DFFA, MCM2, FLG2, S100A8, RPL8, RPL13A, NAP1L1, TFG, RPS14, KRT18, LARS1, AZI2, GEMIN5, CAMK2G, ACTN4, STIM1, TNPO1, STK4, TPR,
ACACB, ATG4B, GEMIN4, SF3A1, TBKBP1, ANP32A, PRKAB2, RPL18A, POLR1A, SNRPD2, CHMP2A, MAST3, STRADA, RPS13, DHX15, CAB39L, PDIA4, H1-1, RPS23, RPL15, SF3B1, PRKAA1, PDHB, PRH2, TMED2,
SMC3, MAP3K15, PKN1, PHKG2, SPTBN1, HDAC1, APOB, AURKA, RANGAP1, DNAJC10, NAT10, THOC2, MARK2, DYNLL1, PSMC6, DDOST, FUS, RPS3, TNK1, MLXIPL, FLNB, KRT19, CAMK2B, DYNC1I2, GOLGB1,
RPS18, PRKAG1, PPP2R1B, PPL, NET1, SF3B4, PSMD12, ALB, RPLP1, MAP2K1, S100A9, CAPRIN1, RPN1, ITGB4, IKBKE, MAP3K6, HEBP1, SURF4, CCT6A, LGALS3BP, HSPH1, MARK4, COPB2, HNRNPL, RAN,
HNRNPF, RPS10, AP2B1, DCD, HDAC5, PSMB4, TUBB4B, TUBA1B, RPS4X, AURKB, ASAH1, YBX1, PFKP, RPS19, KPNB1, LEP, NUMA1, FBXO22, HNRNPA3, MARK3, NRAP, DNAJB1, ENO1, HSP90AA1, HNRNPR,
ACOX1, GLRX3, RPS6KA3, ATP5F1B, MYH9, SPR, COPE, AGRN, PSMA4, PABPC1, FANCI, PRKCA, LARP4B, UTRN, HNRNPUL2, HNRNPD, MAPK1, GANAB, RPS29, SUB1, PLD1, TANK, FOXO3, KARS1, PIK3CG,
MLEC, PKM, IKBKB, ALYREF, CALM1, PRPF19, GLDC, CAT, MVP
